Aspergillus carbonarius: curated Gene Ontology annotations
Source: UniProt-GOA
Evidence codes: IMP mutant phenotype

ochratoxin A biosynthetic process (biological process, GO:1900818)
- G3K2A8 (Ochratoxin A non-ribosomal peptide synthetase): involved in, IMP PMID:24699234
